musculoskeletal system disease
Homo sapiens, DISEASES (Jensen lab), knowledge channel; confidence from 1 to 5

A disease of anatomical entity that occurs in the muscular and/or skeletal system.

Identifier: DOID:17
Synonyms: musculoskeletal disease; musculoskeletal diseases; orthopedic disorder; orthopedic disorders
Parent terms: is a disease of anatomical entity
Child terms with annotated genes: autoimmune disease of musculoskeletal system (118); musculoskeletal system cancer (22); muscular disease (195); bone disease (342); cartilage disease (100); neuromuscular disease (335); connective tissue disease (549); Jaw Diseases (35); Foot Deformities (8); Musculoskeletal Abnormalities (269); Hand Deformities (27)
Further genes annotated only to more specific terms: 405

Genes annotated directly (4):
- DYSF (dysferlin): confidence 3, AmyCo | confidence 5, MedlinePlus | confidence 4, UniProtKB-KW
- SAA1 (serum amyloid A1): confidence 3, AmyCo | confidence 4, AmyCo
- SAA2 (serum amyloid A2): confidence 3, AmyCo | confidence 4, AmyCo
- TTR (transthyretin): confidence 3, AmyCo

Genes annotated directly: confidence 4, UniProtKB-KW (86):
IL11RA, MT-ND6, MYPN, CCDC134, ZIC1, TCF12, GBF1, ASXL1, TOP3A, P4HB, EFNB1, MITF, ALG2, PDXK, DPM1, TRIP4, PYROXD1, POLR3B, CYP26B1, GOSR2, HPRT1, CADM3, IKBKG, TGFBR2, HMGCR,
INPP5K, CD96, PPP3CA, PLOD2, MYL2, DGUOK, SLC4A2, VAMP1, SNAP25, MESD, ITGA7, ITPR3, MYO9A, TOR1AIP1, DPM2, FBLN5, FREM1, MGME1, CHKB, SLC5A7, TGFBR1, SNX10, SLC18A3, ALG14, KY,
SYT2, SKI, GGPS1, GIPC1, BET1, KCNJ6, CFAP276, TLR7, PMP2, DPM3, LRP4, JAG1, COL13A1, TYMP, LIMS2, MSX2, KDELR2, POR, CAV3, PREPL, PCYT1A, SNUPN, RRM1, UNC45B, SLC25A1,
SVIL, PHLDB1, DPAGT1, ALX4, MT-ND4, SMAD6, XRCC6, JAG2, ERF, SEC24D, XRCC5

Genes annotated directly: confidence 5, MedlinePlus | confidence 4, UniProtKB-KW (201):
AARS1, ACTA1, ADAMTS2, AEBP1, AGPAT2, AGRN, AIFM1, ANO5, ATP1A1, B3GALNT2, B3GALT6, B4GALT7, B4GAT1, BAG3, BMP1, BSCL2, C1R, C1S, C4A, C4B, CA2, CAPN3, CAV1, CAVIN1, CFL2,
CHAT, CHRNA1, CHRNB1, CHRND, CHRNE, CHST14, CLCN7, COL12A1, COL1A1, COL1A2, COL3A1, COL5A1, COL5A2, COL6A1, COL6A2, COL6A3, COLQ, COX6A1, CR2, CREB3L1, CRPPA, CRTAP, CRYAB, CTLA4, DAG1,
DES, DHTKD1, DNA2, DNAJB6, DNM2, DOK7, DSE, DYNC1H1, EGR2, EMD, EXT1, EXT2, FCGR2B, FGD4, FGFR1, FGFR2, FGFR3, FHL1, FIG4, FKBP10, FKBP14, FKRP, FKTN, FLNC, GARS1,
GDAP1, GFPT1, GJB1, GMPPB, GNB4, HARS1, HK1, HNRNPDL, HSPB1, HSPB8, IFITM5, IGHMBP2, INF2, IRF5, ITGAM, KARS1, KBTBD13, KIF1B, KLHL40, KLHL41, LAMA2, LARGE1, LDB3, LITAF, LMNA,
LMOD3, LRP5, LRSAM1, LTK, MARS1, MBTPS2, MED25, MEGF8, MFN2, MME, MORC2, MPV17, MT-ND1, MT-ND5, MTMR2, MUSK, MYOT, NAGLU, NDRG1, NEB, NEFH, NEFL, OSTM1, P3H1, PDK3,
PLEC, PLEKHG5, PLEKHM1, PLOD1, PMP22, POGLUT1, POLG, POLG2, POMGNT1, POMGNT2, POMK, POMT1, POMT2, POPDC1, POPDC3, PPIB, PRPS1, PRX, RAB23, RAB7A, RAPSN, RASGRP1, RECQL4, RNASEH1, RRM2B,
RXYLT1, SBF1, SBF2, SCN4A, SELENON, SERPINF1, SERPINH1, SGCA, SGCB, SGCD, SGCG, SH3TC2, SLC12A6, SLC25A4, SLC25A46, SLC39A13, SP7, SPARC, SPG11, SPG7, STAT4, SURF1, SYNE1, SYNE2, TCAP,
TCIRG1, TENT5A, THBS2, TK2, TLR5, TMEM38B, TMEM43, TNFRSF11A, TNFSF11, TNFSF4, TNNT1, TNPO3, TNXB, TPM2, TPM3, TRAPPC11, TREX1, TRIM2, TRIM32, TRPV4, TTN, TWIST1, TWNK, VCP, WNT1,
YARS1

Genes annotated directly: confidence 5, MedlinePlus (278):
ABCA3, ABCB7, ABCC6, ABCC9, ABCG2, ABHD12, ACAN, ACVR1, ADAMTSL2, ADRA2A, AFG3L2, AIRE, AKAP13, AKT2, ALDH1A2, ANKH, ANKRD11, ANKRD55, ANTXR2, APC, ARHGEF10, ASPN, ASTN2, ATP11A, ATP2A1,
ATP2C1, ATP7A, BANK1, BIN1, BLK, BTNL2, CACNA1S, CARD14, CARD9, CCDC78, CCL2, CCN6, CD247, CEP120, CHST3, CIDEC, CILP, CLCN1, CLEC16A, CNBP, CNTNAP1, COA7, COG4, COL11A1, COL11A2,
COL2A1, COL9A1, COL9A2, COL9A3, COMP, CRP, CSPP1, CTNNB1, CYP27B1, CYP2R1, DCTN1, DCTN2, DKC1, DLL3, DMPK, DNAJB2, DNASE1, DNASE1L3, DNMT1, DOT1L, DPP9, DRP2, DSP, DUX4, DYNC2H1,
DYNC2I1, DYNC2I2, ELMOD2, ERAP1, ERAP2, ERBB3, ERG, ETV1, ETV4, EVC, EVC2, EWSR1, FAM13A, FAS, FBN1, FBN2, FEV, FLG, FLI1, FLNA, FLNB, FUS, GATA4, GDF3, GDF5,
GDF6, GJA1, GLI3, GNE, HCN4, HES7, HINT1, HLA-A, HLA-B, HLA-C, HLA-DMB, HLA-DPB1, HLA-DQA1, HLA-DQA2, HLA-DQB1, HLA-DQB2, HLA-DRA, HLA-DRB1, HLA-DRB5, HLA-G, HSPA1B, HSPB3, ICOS, IFNG, IFT140,
IFT172, IFT80, IGF1R, IKZF4, IL12B, IL13, IL16, IL17A, IL1A, IL1B, IL1R1, IL1R2, IL1RN, IL2, IL23R, IL27, IL2RA, IL2RB, IL4, IL6, IL6R, ITGB3, IVD, JPH1, KIF5A,
KLRK1, LACC1, LFNG, LIPE, LTA, MAP2K1, MAP3K7, MAPT, MATN3, MCCC1, MCCC2, MCF2L, MCM3AP, MEOX1, MESP2, MICA, MIF, MMP2, MMP9, MSTN, MT-ATP6, MT-TF, MT-TH, MT-TI, MT-TK,
MT-TL1, MT-TP, MT-TS1, MT-TS2, MT-TT, MT-TV, MTHFR, MTM1, MUC5B, MYBPC1, MYH3, MYH6, MYH7, MYO18B, NCF2, NCOA3, NLRP1, NOG, NOS3, NOTCH2, NOTCH4, OPA1, PABPN1, PARN, PCNT,
PDCD1, PDGFB, PFN1, PLIN1, POP1, PPARG, PRDM5, PRDX5, PTGER4, PTPN2, PTPN22, PTRH2, RAET1L, RIPK1, RIPPLY2, RMRP, RTEL1, RUNX1, RUNX2, RYR1, SCN5A, SCO2, SETX, SF3B4, SFRP4,
SFTPA1, SFTPA2, SFTPC, SGPL1, SHOX, SIGMAR1, SLC11A1, SLC26A2, SLC2A10, SLC2A9, SMARCAL1, SMCHD1, SOST, SOX9, SPEG, SPTLC1, SQSTM1, STAC3, STAT3, STN1, STX17, TAB2, TBX6, TBXT, TERC,
TERT, TGFB1, TINF2, TLR1, TLR3, TNF, TNFAIP3, TNFRSF11B, TNNI2, TNNT3, TOLLIP, TRAF1, TRAF3IP2, TRAPPC2, TRIP11, TSBP1, TTC21B, TYK2, UBE2L3, ULBP3, WARS1, WDR19, WDR35, ZFP36L1, ZFPM2,
ZMPSTE24, ZNF469, ZNF687

Genes annotated directly: confidence 4, AmyCo (5):
ODAM, A2M, APCS, APOE, B2M
